inositol-1,3,4,5-tetrakisphosphate 6-kinase activity
Danio rerio, Gene Ontology annotations

Catalysis of the reaction: 1D-myo-inositol 1,3,4,5-tetrakisphosphate + ATP = 1D-myo-inositol 1,3,4,5,6-pentakisphosphate + ADP + H+.

Identifier: GO:0000825
Synonyms: inositol 1,3,4,5-tetrakisphosphate 6-kinase activity
Parent terms: is a inositol tetrakisphosphate kinase activity
Aspect: molecular function
Evidence codes: ISS sequence or structural similarity

Genes annotated directly (1):
- itpk1a (inositol-tetrakisphosphate 1-kinase a): enables, ISS
